melanocytes, Spleen, Melanoma
Homo sapiens, CellMarker 2.0

Papers: Massively parallel reporter assays of melanoma risk variants identify MX2 as a gene promoting melanoma. Nature communications 2020 (PMID 32483191)
Tissue: Spleen
Condition: Melanoma

Marker genes (1):
- MX2 (MX dynamin like GTPase 2): experiment (PMID 32483191)
